# HMMR

Organism: Homo sapiens
Source: miEAA, NPInter mature

microRNAs (36):
hsa-miR-4500, hsa-miR-196b-3p, hsa-miR-23a-3p, hsa-miR-655-3p, hsa-miR-3133, hsa-miR-34a-3p, hsa-miR-34b-3p, hsa-miR-509-3p, hsa-miR-31-3p, hsa-miR-3159, hsa-miR-449a, hsa-miR-31-5p, hsa-miR-449b-3p, hsa-miR-300, hsa-miR-182-3p, hsa-miR-34c-3p, hsa-miR-450b-3p, hsa-miR-2276-3p, hsa-miR-4326, hsa-miR-23b-3p, hsa-miR-4282, hsa-miR-541-3p, hsa-miR-223-3p, hsa-miR-106b-3p, hsa-miR-93-3p,
hsa-miR-449c-3p, hsa-miR-381-3p, hsa-miR-543, hsa-miR-660-5p, hsa-miR-96-3p, hsa-miR-3143, hsa-miR-935, hsa-miR-130a-3p, hsa-miR-3163, hsa-miR-1271-5p, hsa-miR-9-3p
